axis specification
Homo sapiens, Harmonizome dataset GO Biological Process Annotations 2015

The establishment, maintenance and elaboration of a pattern along a line or around a point. (Gene Ontology, GO_0009798)

Link: http://amigo.geneontology.org/amigo/term/GO:0009798
Set type: biological process

Genes (75):
- AHI1 (Abelson helper integration site 1)
- APC (APC regulator of Wnt signaling pathway)
- ARL13B (ARF like GTPase 13B)
- AURKA (aurora kinase A)
- AXIN1 (axin 1)
- AXIN2 (axin 2)
- BMP4 (bone morphogenetic protein 4)
- BMPR1A (bone morphogenetic protein receptor type 1A)
- C2CD3 (C2 domain containing 3 centriole elongation regulator)
- CER1 (cerberus 1, DAN family BMP antagonist)
- CITED1 (Cbp/p300 interacting transactivator with ED-rich tail 1)
- CITED2 (Cbp/p300 interacting transactivator with ED-rich tail 2)
- COBL (cordon-bleu WH2 repeat protein)
- CRIPTO (cripto, EGF-CFC family member)
- CTNNB1 (catenin beta 1)
- DLL1 (delta like canonical Notch ligand 1)
- DNAH5 (dynein axonemal heavy chain 5)
- EPB41L5 (erythrocyte membrane protein band 4.1 like 5)
- FGF10 (fibroblast growth factor 10)
- FOXA2 (forkhead box A2)
- FRAT1 (FRAT regulator of Wnt signaling pathway 1)
- FRS2 (fibroblast growth factor receptor substrate 2)
- FZD5 (frizzled class receptor 5)
- GDF3 (growth differentiation factor 3)
- GPC3 (glypican 3)
- HEY1 (hes related family bHLH transcription factor with YRPW motif 1)
- HEY2 (hes related family bHLH transcription factor with YRPW motif 2)
- HOXD8 (homeobox D8)
- IFT172 (intraflagellar transport 172)
- IFT25 (intraflagellar transport 25)
- IRX4 (iroquois homeobox 4)
- KDM6A (lysine demethylase 6A)
- LDB1 (LIM domain binding 1)
- LHX1 (LIM homeobox 1)
- MDFI (MyoD family inhibitor)
- MESP2 (mesoderm posterior bHLH transcription factor 2)
- MNS1 (meiosis specific nuclear structural 1)
- NCKAP1 (NCK associated protein 1)
- NOTCH1 (notch receptor 1)
- NRARP (NOTCH regulated ankyrin repeat protein)
- ODAD2 (outer dynein arm docking complex subunit 2)
- OTX2 (orthodenticle homeobox 2)
- PAX6 (paired box 6)
- PCSK6 (proprotein convertase subtilisin/kexin type 6)
- PGAP1 (post-GPI attachment to proteins inositol deacylase 1)
- PITX2 (paired like homeodomain 2)
- PKD1L1 (polycystin 1 like 1, transient receptor potential channel interacting)
- PTCH1 (patched 1)
- RIPPLY1 (ripply transcriptional repressor 1)
- RIPPLY2 (ripply transcriptional repressor 2)
- RNF2 (ring finger protein 2)
- SENP2 (SUMO specific peptidase 2)
- SETDB2 (SET domain bifurcated histone lysine methyltransferase 2)
- SFRP1 (secreted frizzled related protein 1)
- SIX2 (SIX homeobox 2)
- SIX3 (SIX homeobox 3)
- SKI (SKI proto-oncogene)
- SMAD2 (SMAD family member 2)
- SMAD4 (SMAD family member 4)
- SMAD6 (SMAD family member 6)
- STC1 (stanniocalcin 1)
- STIL (STIL centriolar assembly protein)
- TBX18 (T-box transcription factor 18)
- TBX3 (T-box transcription factor 3)
- TBX6 (T-box transcription factor 6)
- TBXT (T-box transcription factor T)
- TCF7L1 (transcription factor 7 like 1)
- TTC8 (tetratricopeptide repeat domain 8)
- VAX2 (ventral anterior homeobox 2)
- WLS (Wnt ligand secretion mediator)
- WNT1 (Wnt family member 1)
- WNT3 (Wnt family member 3)
- WNT5A (Wnt family member 5A)
- WNT6 (Wnt family member 6)
- WNT7A (Wnt family member 7A)
